otitis media
Rattus norvegicus, Rat Genome Database disease ontology annotations

A otitis which involves inflammation of the middle ear.

Identifier: DOID:10754
Synonyms: A2ML1-RELATED CONDITION; COME/ROM; Middle Ear Inflammation; OMS
Parent terms: is a middle ear disease; is a Otitis
Child terms with annotated genes: mastoiditis (4); suppurative otitis media (5); Acute Otitis Media (28); Otitis Media with Effusion (25)
Evidence codes: IAGP association of genotype and phenotype; IEP expression pattern; ISO sequence orthology; ISS sequence or structural similarity

Genes annotated directly (74):
- A2m (alpha-2-macroglobulin): treatment, ISO PMID:2459981
- Ankrd11 (ankyrin repeat domain 11): ISO from ClinVar PMID:21782149
- Asxl3 (ASXL transcriptional regulator 3): ISO from ClinVar PMID:25741868
- Btc (betacellulin): IEP PMID:12148846
- C2 (complement C2): ISO PMID:20065024
- C3 (complement C3): ISO PMID:21502587
- Cat (catalase): treatment, IEP PMID:22173336
- Cdhr3 (cadherin-related family member 3): ISO from ClinVar PMID:25741868; ISO PMID:34322716
- Cfb (complement factor B): ISO PMID:20065024
- Champ1 (chromosome alignment maintaining phosphoprotein 1): ISO from ClinVar PMID:25741868
- Crp (C-reactive protein): treatment, ISO PMID:7724300
- Csnk2a1 (casein kinase 2 alpha 1): ISO from ClinVar PMID:11574463
- Ctsb (cathepsin B): IEP PMID:15179208
- Ctsk (cathepsin K): IEP PMID:15179208
- Ctsl (cathepsin L): IEP PMID:15179208
- Cx3cr1 (C-X3-C motif chemokine receptor 1): susceptibility, ISO PMID:24718616
- Cysltr2 (cysteinyl leukotriene receptor 2): ISO PMID:20433028
- Defb1 (defensin beta 1): ISO PMID:22072973
- Dkc1 (dyskerin pseudouridine synthase 1): ISO from ClinVar PMID:25741868
- Dusp1 (dual specificity phosphatase 1): treatment, ISO PMID:22610099
- Dyrk1a (dual specificity tyrosine phosphorylation regulated kinase 1A): ISO from ClinVar PMID:25741868
- Eda (ectodysplasin-A): ISO PMID:31028034
- Edar (ectodysplasin-A receptor): treatment, ISO PMID:31028034
- Edaradd (EDAR associated via death domain): IAGP PMID:31028034
- Foxp1 (forkhead box P1): ISO from ClinVar PMID:25741868
- Grin2b (glutamate ionotropic receptor NMDA type subunit 2B): ISO from ClinVar PMID:25741868
- Hivep2 (HIVEP zinc finger 2): ISO from ClinVar PMID:25741868
- Icam1 (intercellular adhesion molecule 1): ISO PMID:20926702
- Ifih1 (interferon induced with helicase C domain 1): ISO from ClinVar PMID:25741868
- Ifng (interferon gamma): ISO PMID:16730398; ISO PMID:18266836
- Il10 (interleukin 10): IEP PMID:14500471; IEP PMID:18524391; ISO PMID:18560870; 2 more | susceptibility, ISO PMID:17908769
- Il17a (interleukin 17A): severity, ISO PMID:24664502
- Il1a (interleukin 1 alpha): IEP PMID:18524391
- Il1b (interleukin 1 beta): IEP PMID:22173336
- Il2 (interleukin 2): disease progression, ISO PMID:7769948
- Il6 (interleukin 6): IEP PMID:11165648; ISO PMID:21271590 | susceptibility, ISO PMID:17908769
- Lrba (LPS responsive beige-like anchor protein): ISO from ClinVar PMID:25741868
- Lta4h (leukotriene A4 hydrolase): ISO PMID:20433028
- Ltb4r (leukotriene B4 receptor): ISO PMID:20433028
- Ltc4s (leukotriene C4 synthase): ISO PMID:20433028
- Mbl2 (mannose binding lectin 2): ISO PMID:16750996
- Mecom (MDS1 and EVI1 complex locus): ISO PMID:26611891; ISS from MouseDO
- Med13l (mediator complex subunit 13L): ISO from ClinVar PMID:25741868
- Mrtfb (myocardin related transcription factor B): ISO from ClinVar PMID:25741868
- Mtor (mechanistic target of rapamycin kinase): ISO from ClinVar PMID:23636326
- Muc1 (mucin 1, cell surface associated): IEP PMID:11576628
- Muc17 (mucin 17, cell surface associated): IEP PMID:11576628
- Muc4 (mucin 4, cell surface associated): IEP PMID:11576628; ISO PMID:14690056
- Muc5ac (mucin 5AC, oligomeric mucus/gel-forming): IEP PMID:11425202; ISO PMID:22539951
- Muc5b (mucin 5B, oligomeric mucus/gel-forming): ISO PMID:14690056; ISO PMID:22539951
- Nos2 (nitric oxide synthase 2): IEP PMID:18524391
- Osmr (oncostatin M receptor): ISO from ClinVar PMID:25741868
- Otog (otogelin): ISO from ClinVar PMID:25741868
- Pak3 (p21 (RAC1) activated kinase 3): ISO from ClinVar PMID:25741868
- Pla2g6 (phospholipase A2 group VI): ISO from ClinVar PMID:25741868
- Plau (plasminogen activator, urokinase): treatment, ISO PMID:2473673
- Plg (plasminogen): ISO from ClinVar PMID:15269832
- Pth (parathyroid hormone): ISO PMID:23543299
- Rela (RELA proto-oncogene, NF-kB subunit): ISO PMID:24690988
- Scgb1a1 (secretoglobin family 1A member 1): IEP PMID:15799573
- Scn2a (sodium voltage-gated channel alpha subunit 2): ISO from ClinVar PMID:12620097
- Scn2b (sodium voltage-gated channel beta subunit 2): IEP PMID:12206256
- Serpina1 (serpin family A member 1): treatment, ISO PMID:2459981
- Setbp1 (SET binding protein 1): ISO from ClinVar PMID:20436468
- Slc2a1 (solute carrier family 2 member 1): ISO from ClinVar PMID:10980529
- Slpi (secretory leukocyte peptidase inhibitor): ISO from ClinVar PMID:32709676
- Smad6 (SMAD family member 6): ISO from ClinVar PMID:25741868
- Spink5 (serine peptidase inhibitor, Kazal type 5): ISO from ClinVar PMID:11511292
- Stxbp1 (syntaxin binding protein 1): ISO from ClinVar PMID:18414213
- Syncrip (synaptotagmin binding, cytoplasmic RNA interacting protein): ISO from ClinVar PMID:25741868
- Tlr2 (toll-like receptor 2): ISO PMID:19414550; ISO PMID:19586996; ISO PMID:23380629; 1 more
- Tlr4 (toll-like receptor 4): ISO PMID:19586996; ISO PMID:23380629; ISO PMID:24690988
- Tnf (tumor necrosis factor): IEP PMID:18524391; IEP PMID:22173336; ISO PMID:21818352
- Vegfa (vascular endothelial growth factor A): ISO PMID:21271590; ISO PMID:22104377

Genes annotated directly: ISO from ClinVar (4):
Ppp2r5d Adnp Ptchd1 Scn8a

Genes annotated directly: ISS from MouseDO (20):
Bpifa1 Sh3pxd2b Tgif1 Fgfr1 Rpl38 Cby1 Tbx1 Idua Fbxo11 Phex Dnah5 Eya4 Nisch Tp73 Nf2 Naglu Lmna E2f4 Enpp1 Sall4

Further genes annotated to more specific terms (38):
- Alb (albumin)
- Arpc4 (actin related protein 2/3 complex, subunit 4)
- Bmp1 (bone morphogenetic protein 1)
- Bmp4 (bone morphogenetic protein 4)
- Bmp6 (bone morphogenetic protein 6)
- Bmp7 (bone morphogenetic protein 7)
- Bmp8a (bone morphogenetic protein 8a)
- Cald1 (caldesmon 1)
- Chd7 (chromodomain helicase DNA binding protein 7)
- Col3a1 (collagen type III alpha 1 chain)
- Dock8 (dedicator of cytokinesis 8)
- Dstn (destrin, actin depolymerizing factor)
- Fgf10 (fibroblast growth factor 10)
- Fgf3 (fibroblast growth factor 3)
- Fgf6 (fibroblast growth factor 6)
- Flt1 (Fms related receptor tyrosine kinase 1)
- Fn1 (fibronectin 1)
- Glb1 (galactosidase, beta 1)
- Gusb (glucuronidase, beta)
- Il22 (interleukin 22)
- Il4 (interleukin 4)
- Il4r (interleukin 4 receptor)
- Kdr (kinase insert domain receptor)
- Lcp1 (lymphocyte cytosolic protein 1)
- Ltf (lactotransferrin)
- Mapk8 (mitogen-activated protein kinase 8)
- Mmp2 (matrix metallopeptidase 2)
- Mmp3 (matrix metallopeptidase 3)
- Mmp9 (matrix metallopeptidase 9)
- Ncf2 (neutrophil cytosolic factor 2)
- Nlrp12 (NLR family, pyrin domain containing 12)
- Oxgr1 (oxoglutarate receptor 1)
- Ptafr (platelet-activating factor receptor)
- S100a9 (S100 calcium binding protein A9)
- Scnn1a (sodium channel epithelial 1 subunit alpha)
- Scnn1b (sodium channel epithelial 1 subunit beta)
- Scnn1g (sodium channel epithelial 1 subunit gamma)
- Tlr7 (toll-like receptor 7)
